# negative regulation of DNA damage checkpoint

Organism: Candida tropicalis MYA-3404
Source: Gene Ontology annotations
Aspect: biological process
Evidence codes: IEA electronic annotation

Any process that stops, prevents, or reduces the frequency, rate or extent of a DNA damage checkpoint.

Genes annotated directly (1):
- CTRG_06132 (uncharacterized protein): acts upstream of or within, IEA

Identifier: GO:2000002
Parent terms: is a negative regulation of cell cycle checkpoint; is a regulation of DNA damage checkpoint
Regulates: negatively regulates DNA damage checkpoint signaling
